# Tremor

Organism: Rattus norvegicus
Source: Rat Genome Database disease ontology annotations
Evidence codes: IAGP association of genotype and phenotype; IMP mutant phenotype; ISO sequence orthology

Cyclical movement of a body part that can represent either a physiologic process or a manifestation of disease. Intention or action tremor, a common manifestation of CEREBELLAR DISEASES, is aggravated by movement. In contrast, resting tremor is maximal when there is no attempt at voluntary movement, and occurs as a relatively frequent manifestation of PARKINSON DISEASE.

Genes annotated directly (119):
- Cp (ceruloplasmin): ISO from ClinVar PMID:16629161
- Gli2 (GLI family zinc finger 2): ISO from ClinVar PMID:25741868
- Chrm4 (cholinergic receptor, muscarinic 4): ISO from CTD PMID:9920179
- Map2k2 (mitogen activated protein kinase kinase 2): ISO from ClinVar PMID:17366577
- Slc2a1 (solute carrier family 2 member 1): ISO from ClinVar PMID:15622525
- Atp2b3 (ATPase plasma membrane Ca2+ transporting 3): IAGP PMID:27013529
- Satb1 (SATB homeobox 1): ISO from ClinVar PMID:28492532
- Aspa<em34Kyo>: IMP PMID:27026062
- Vps35 (VPS35 retromer complex component): ISO from ClinVar PMID:21763482
- Hibch (3-hydroxyisobutyryl-CoA hydrolase): ISO from ClinVar PMID:17160907
- Lama1 (laminin subunit alpha 1): ISO from ClinVar PMID:28492532
- Gba1 (glucosylceramidase beta 1): ISO from ClinVar PMID:10079102
- Nfia (nuclear factor I/A): ISO from ClinVar PMID:25741868
- Cyc1 (cytochrome c-1): ISO from ClinVar PMID:28492532
- Mecp2 (methyl CpG binding protein 2): ISO from ClinVar PMID:10508514
- Atrn (attractin): IAGP PMID:12379762
- Atp7b (ATPase copper transporting beta): ISO from ClinVar PMID:23518715; ISO from ClinVar PMID:25741868
- Mgme1 (mitochondrial genome maintenance exonuclease 1): ISO from ClinVar PMID:25741868
- Ache (acetylcholinesterase): ISO from CTD PMID:27083141
- Pmpca (peptidase, mitochondrial processing subunit alpha): ISO from ClinVar PMID:25741868
- Adcy5 (adenylate cyclase 5): ISO from ClinVar PMID:28492532
- Tbc1d24 (TBC1 domain family, member 24): ISO from ClinVar PMID:24033266
- Col6a3 (collagen type VI alpha 3 chain): ISO from ClinVar PMID:28492532
- Mrtfb (myocardin related transcription factor B): ISO from ClinVar PMID:37013900
- Pcdh19 (protocadherin 19): ISO from ClinVar PMID:25741868
- Tubb4a (tubulin, beta 4A class IVa): ISO from ClinVar PMID:24526230
- Atp7a (ATPase copper transporting alpha): ISO from CTD PMID:22815746
- Prkar1b<em2Tua>: IMP PMID:33479380
- Hars1 (histidyl-tRNA synthetase 1): ISO from ClinVar PMID:25741868
- Trio (trio Rho guanine nucleotide exchange factor): ISO from ClinVar PMID:25741868
- Kcna1 (potassium voltage-gated channel subfamily A member 1): ISO from ClinVar PMID:23349320
- Mpz (myelin protein zero): ISO from ClinVar PMID:25741868
- Aspa (aspartoacylase): IMP PMID:27026062
- Surf1 (SURF1, cytochrome c oxidase assembly factor): ISO from ClinVar PMID:10443880
- Synj1 (synaptojanin 1): ISO from ClinVar PMID:23804563
- Mybpc1 (myosin binding protein C1): ISO from ClinVar PMID:25741868
- Polr1c (RNA polymerase I and III subunit C): ISO from ClinVar PMID:25741868
- Prkar1b (protein kinase cAMP-dependent type I regulatory subunit beta): IMP PMID:33479380
- Polg (DNA polymerase gamma, catalytic subunit): ISO from ClinVar PMID:12565911
- Lemd2 (LEM domain nuclear envelope protein 2): ISO from ClinVar PMID:25741868
- Sord (sorbitol dehydrogenase): ISO from ClinVar PMID:25741868
- Ankrd11 (ankyrin repeat domain 11): ISO from ClinVar PMID:25741868
- Psat1 (phosphoserine aminotransferase 1): ISO from ClinVar PMID:25741868
- Arfgef1 (ARF guanine nucleotide exchange factor 1): ISO from ClinVar PMID:25741868
- Vdr (vitamin D receptor): ISO from ClinVar PMID:25741868
- Htr1a (5-hydroxytryptamine receptor 1A): ISO from CTD PMID:11070179
- Gnaq (G protein subunit alpha q): ISO from ClinVar PMID:23656586
- Prickle2 (prickle planar cell polarity protein 2): ISO from ClinVar PMID:25741868
- Stk4 (serine/threonine kinase 4): ISO from ClinVar PMID:22174160
- Ppfia3 (PPFI scaffold protein A3): ISO from ClinVar PMID:25741868
- Sdha (succinate dehydrogenase complex flavoprotein subunit A): ISO from ClinVar PMID:20484225
- Cacna1g (calcium voltage-gated channel subunit alpha1 G): ISO from ClinVar PMID:25741868
- Polr3a (RNA polymerase III subunit A): ISO from ClinVar PMID:16199547
- Cpt2 (carnitine palmitoyltransferase 2): ISO from ClinVar PMID:10090476
- Gjc2 (gap junction protein, gamma 2): ISO from ClinVar PMID:25741868
- Stxbp1 (syntaxin binding protein 1): ISO from ClinVar PMID:18414213
- Ndufb11 (NADH:ubiquinone oxidoreductase subunit B11): ISO from ClinVar PMID:25741868
- Wdr45 (WD repeat domain 45): ISO from ClinVar PMID:23176820
- Ctsa (cathepsin A): ISO from ClinVar PMID:25741868
- Kif1a (kinesin family member 1A): ISO from ClinVar PMID:25741868
- Sbf1 (SET binding factor 1): ISO from ClinVar PMID:25741868
- Rel (REL proto-oncogene, NF-kB subunit): ISO from CTD PMID:31481676
- Atp13a2 (ATPase cation transporting 13A2): ISO from ClinVar PMID:25741868
- Pla2g6 (phospholipase A2 group VI): ISO from ClinVar PMID:18570303
- Smpd4 (sphingomyelin phosphodiesterase 4): ISO from ClinVar PMID:25741868
- Atm (ATM serine/threonine kinase): ISO from ClinVar PMID:11889466
- Asah1 (N-acylsphingosine amidohydrolase 1): ISO from ClinVar PMID:24164096
- Cplx1 (complexin 1): IMP PMID:31875236
- Adrb2 (adrenoceptor beta 2): ISO from CTD PMID:190674
- Cyp2d4 (cytochrome P450, family 2, subfamily d, polypeptide 4): ISO from CTD PMID:15570195
- Hivep2 (HIVEP zinc finger 2): ISO from ClinVar PMID:12527760
- Itpr1 (inositol 1,4,5-trisphosphate receptor, type 1): ISO from ClinVar PMID:10664581
- Pex11b (peroxisomal biogenesis factor 11 beta): ISO from ClinVar PMID:10704444
- Hcn1<A354V>: IAGP PMID:25970616
- Pyroxd1 (pyridine nucleotide-disulphide oxidoreductase domain 1): ISO from ClinVar PMID:25741868
- Cc2d2a (coiled-coil and C2 domain containing 2A): ISO from ClinVar PMID:18950740
- Ywhaz (tyrosine 3-monooxygenase/tryptophan 5-monooxygenase activation protein, zeta): ISO from ClinVar PMID:25741868
- Polr3b (RNA polymerase III subunit B): ISO from ClinVar PMID:22036172
- Mtor (mechanistic target of rapamycin kinase): ISO from ClinVar PMID:25741868
- Cdk13 (cyclin-dependent kinase 13): ISO from ClinVar PMID:25741868
- Ppt1 (palmitoyl-protein thioesterase 1): ISO from ClinVar PMID:17576681
- Kcnj11 (potassium inwardly-rectifying channel, subfamily J, member 11): ISO from ClinVar PMID:25741868
- Pmm2 (phosphomannomutase 2): ISO from ClinVar PMID:10801058
- Aars2 (alanyl-tRNA synthetase 2, mitochondrial): ISO from ClinVar PMID:25741868
- Dysf (dysferlin): ISO from ClinVar PMID:19084402
- C1h19orf12 (similar to human chromosome 19 open reading frame 12): ISO from ClinVar PMID:21981780
- Frmpd4 (FERM and PDZ domain containing 4): ISO from ClinVar PMID:25741868
- Vps13a (vacuolar protein sorting 13 homolog A): ISO from ClinVar PMID:25741868
- Frmd5 (FERM domain containing 5): ISO from ClinVar PMID:25741868
- Scn2a (sodium voltage-gated channel alpha subunit 2): ISO from ClinVar PMID:18414213
- Tars2 (threonyl-tRNA synthetase 2, mitochondrial): ISO from ClinVar PMID:25741868
- Grin2b (glutamate ionotropic receptor NMDA type subunit 2B): ISO from ClinVar PMID:28492532
- Hcn1 (hyperpolarization-activated cyclic nucleotide-gated potassium channel 1): IAGP PMID:25970616
- Nalcn (sodium leak channel, non-selective): ISO from ClinVar PMID:25683120
- Champ1 (chromosome alignment maintaining phosphoprotein 1): ISO from ClinVar PMID:23020937
- Sacs (sacsin molecular chaperone): ISO from ClinVar PMID:18465152
- Adora2a (adenosine A2a receptor): ISO from CTD PMID:16780890
- Atp1a3 (ATPase Na+/K+ transporting subunit alpha 3): ISO from ClinVar PMID:22924536
- Deaf1 (DEAF1 transcription factor): ISO from ClinVar PMID:25741868
- Dhdds (dehydrodolichyl diphosphate synthase subunit): ISO from ClinVar PMID:28492532
- Chd3 (chromodomain helicase DNA binding protein 3): ISO from ClinVar PMID:22495309
- Nubpl (NUBP iron-sulfur cluster assembly factor, mitochondrial): ISO from ClinVar PMID:20818383
- Kbtbd13 (kelch repeat and BTB domain containing 13): ISO from ClinVar PMID:25741868
- Nus1 (NUS1 dehydrodolichyl diphosphate synthase subunit): ISO from ClinVar PMID:25741868
- Ppp2r5c (protein phosphatase 2, regulatory subunit B', gamma): ISO from ClinVar PMID:25741868
- Prx (periaxin): ISO from ClinVar PMID:25741868
- Lama2 (laminin subunit alpha 2): ISO from ClinVar PMID:25741868
- Scn8a (sodium voltage-gated channel alpha subunit 8): ISO from ClinVar PMID:15525788; ISO from CTD PMID:19261867
- Gch1 (GTP cyclohydrolase 1): ISO from ClinVar PMID:12391354
- Cacna1a (calcium voltage-gated channel subunit alpha1 A): ISO from ClinVar PMID:18940563
- Bckdk (branched chain ketoacid dehydrogenase kinase): ISO from ClinVar PMID:25741868
- Col6a2 (collagen type VI alpha 2 chain): ISO from ClinVar PMID:15689448
- Uchl1 (ubiquitin C-terminal hydrolase L1): ISO from ClinVar PMID:25741868
- Ercc4 (ERCC excision repair 4, endonuclease catalytic subunit): ISO from ClinVar PMID:20221251
- Pygm (glycogen phosphorylase, muscle associated): ISO from ClinVar PMID:25741868
- Trh (thyrotropin releasing hormone): ISO from CTD PMID:103733
- Tyrobp (transmembrane immune signaling adaptor Tyrobp): ISO from ClinVar PMID:17576681
- Tfg (trafficking from ER to golgi regulator): ISO from ClinVar PMID:22883144
- Tmem67 (transmembrane protein 67): ISO from ClinVar PMID:19466712

Genes annotated directly: ISO from ClinVar (24):
Fat4 Stx1b Ebf3 Elovl4 Csde1 Adar Sorbs1 Phip Mboat7 Ddx3x Cacna1c Htr2c Atrx Chd8 Spg11 Ank2 Coq8b Med13l Cul4b Kdm5b Actb Chd5 Pmpcb Arid2

Further genes annotated to more specific terms (54):
Abca13, Abca4, Aff2, Capn6, Dhx37, Dnajc13, Drd3, Eya1, Fam228b, Fmr1, Ftl1, Fus, Gabra1, Gabrr2, Gemin5, Gstp1, Hcn1<em1Kyo>, Hcn2, Hnmt, Immt, Kcnh8, Kcnn2, Kcnn2<Trdk>, Kdm6a, Kmt2d,
Lingo1, Magel2, Morc2, Ms4a14, Myo6, Or5k17, Or5k3, Or6c1h, Pdzd4, Pla2g3, Pnpla6, Pou4f1, Scn4a, Shank3, Slc44a1, Smg9, Sod1, Spop, Sptbn2, Tenm4, Tgm4, Th, Tll2, Tmem230, Trpc3,
Tspear, Wfs1, Zfyve26, Znf865

Identifier: DOID:9000495
Synonyms: Action Tremor; Action Tremors; Coarse Tremor; Coarse Tremors; Continuous Tremor; Continuous Tremors
Parent terms: is a Dyskinesias
Child terms with annotated genes: fragile X-associated tremor/ataxia syndrome (2); congenital myopathy 16 (1); essential tremor (62); Childhood-onset Neurodegeneration with Ataxia, Tremor, Optic Atrophy, and Cognitive Decline (1); NEURODEVELOPMENTAL DISORDER WITH INTENTION TREMOR, PYRAMIDAL SIGNS, DYSPRAXIA, AND OCULAR ANOMALIES (1); ATAXIA, INTENTION TREMOR, AND HYPOTONIA SYNDROME, CHILDHOOD-ONSET (1)
